Cell type: Stem cells, Liver
Species: Mus musculus
Database: singleCellBase
Subtypes: Keratinocyte stem cells
Papers: Cellular deconvolution of GTEx tissues powers discovery of disease and cell-type associated regulatory variants
Tissue: Liver

Markers, PMID 32075962 (1):
Cd34

Markers, PMID 32075962 (1):
Top2a

Markers, PMID 32075962 (1):
Top2a
